phenylalanine-tRNA ligase activity
Arabidopsis thaliana, Gene Ontology annotations

Catalysis of the reaction: ATP + L-phenylalanine + tRNA(Phe) = AMP + diphosphate + L-phenylalanyl-tRNA(Phe).

Identifier: GO:0004826
Synonyms: phenylalanyl-tRNA synthetase activity
Parent terms: is a aminoacyl-tRNA ligase activity
Aspect: molecular function
Evidence codes: IBA biological aspect of ancestor; IEA electronic annotation

Genes annotated directly (3):
- AT1G72550 (tRNA synthetase beta subunit family protein): contributes to, IBA | enables, IEA
- AT3G58140 (phenylalanyl-tRNA synthetase class IIc family protein): enables, IEA; IBA
- AT4G39280 (phenylalanyl-tRNA synthetase, putative / phenylalanine-tRNA ligase): enables, IEA; IBA
